Compound: Cytomel
Species: Homo sapiens
Database: DSigDB
Evidence: approved drug, ChEMBL activity

Targets (7):
- ALDH1A1 (aldehyde dehydrogenase 1 family member A1): Potency 6309.6 nM
- BAZ2B (bromodomain adjacent to zinc finger domain 2B): Potency 50118.7 nM
- BLM (BLM RecQ like helicase): Potency 25118.9 nM
- GMNN (geminin DNA replication inhibitor): Potency 20596.2 nM
- HPGD (15-hydroxyprostaglandin dehydrogenase): Potency 28183.8 nM
- MCL1 (MCL1 apoptosis regulator, BCL2 family member): IC50 14687.4 nM
- POLB (DNA polymerase beta): Potency 19952.6 nM
